Phenotype: increased NADPH-hemoprotein reductase activity
Species: Schizosaccharomyces pombe
Database: PomBase single-locus phenotype annotations
Description: A molecular function phenotype in which the observed rate of NADPH-hemoprotein reductase activity is increased.
Identifier: FYPO:0002524
Parent terms: is a increased catalytic activity; is a abnormal NADPH-hemoprotein reductase activity

Genes whose perturbation gives this phenotype (1):
- ccr1 (NADPH--hemoprotein reductase): ccr1+ (wild_type, Overexpression, Enzyme assay data) PMID:23737303
